7-methylguanosine mRNA capping
Bos taurus, Gene Ontology annotations

The sequence of enzymatic reactions by which the mRNA 5' cap structure, an inverted 7-methylguanosine linked via a 5'-5' triphosphate bridge (m7G(5')ppp(5')X) to the first transcribed residue, is added to a nascent transcript. Additional methylation can occur on the ribose sugars of the first and second nucleotides adjacent to the m7G nRNA cap. These methylations are often referred to as N6,2'-O-dimethyladenosine (m6,2A) and N6,2'-O-dimethylguanosine (m6,2G), respectively.

Identifier: GO:0006370
Synonyms: 5' mRNA capping; 5'-end mRNA processing; mRNA capping
Parent terms: is a mRNA processing; is a 7-methylguanosine RNA capping
Aspect: biological process
Evidence codes: IBA biological aspect of ancestor; IEA electronic annotation; ISS sequence or structural similarity

Genes annotated directly (5):
- CMTR1 (cap methyltransferase 1): involved in, ISS; IBA; IEA
- CMTR2 (cap methyltransferase 2): involved in, IBA; IEA
- NCBP1 (nuclear cap binding protein subunit 1): involved in, IEA
- RNGTT (RNA guanylyltransferase and 5'-phosphatase): involved in, IEA
- RNMT (RNA guanine-7 methyltransferase): involved in, IEA; IBA
